microRNA set: SNRPB
Species: Homo sapiens
Database: miEAA, NPInter mature

microRNAs (78):
- hsa-miR-425-3p
- hsa-miR-3160-3p
- hsa-miR-663b
- hsa-miR-328-3p
- hsa-miR-3117-3p
- hsa-miR-374a-3p
- hsa-miR-145-3p
- hsa-miR-449c-3p
- hsa-miR-656-3p
- hsa-miR-544b
- hsa-miR-940
- hsa-miR-1295a
- hsa-miR-575
- hsa-miR-33a-3p
- hsa-miR-627-5p
- hsa-miR-944
- hsa-miR-1827
- hsa-miR-3133
- hsa-miR-495-3p
- hsa-miR-1270
- hsa-miR-193b-3p
- hsa-miR-938
- hsa-miR-1972
- hsa-miR-125b-2-3p
- hsa-miR-552-3p
- hsa-miR-125b-1-3p
- hsa-miR-1204
- hsa-miR-4310
- hsa-miR-2117
- hsa-miR-513b-5p
- hsa-miR-4300
- hsa-miR-5688
- hsa-miR-376b-3p
- hsa-miR-34b-3p
- hsa-miR-548d-3p
- hsa-miR-4261
- hsa-miR-376a-3p
- hsa-miR-548k
- hsa-miR-1909-3p
- hsa-miR-3169
- hsa-miR-4270
- hsa-miR-4328
- hsa-miR-4269
- hsa-miR-654-3p
- hsa-miR-508-3p
- hsa-miR-4275
- hsa-miR-4319
- hsa-miR-125a-3p
- hsa-miR-449b-3p
- hsa-miR-920
- hsa-miR-1296-5p
- hsa-miR-3120-3p
- hsa-miR-126-3p
- hsa-miR-4255
- hsa-miR-340-3p
- hsa-miR-629-3p
- hsa-miR-4273
- hsa-miR-4318
- hsa-miR-1291
- hsa-miR-125b-5p
- hsa-miR-3153
- hsa-miR-577
- hsa-miR-409-3p
- hsa-miR-15a-3p
- hsa-miR-149-3p
- hsa-miR-497-3p
- hsa-miR-541-3p
- hsa-miR-526b-3p
- hsa-miR-212-3p
- hsa-miR-146b-3p
- hsa-miR-3173-3p
- hsa-miR-620
- hsa-miR-1207-3p
- hsa-miR-3127-5p
- hsa-miR-942-5p
- hsa-miR-374b-3p
- hsa-miR-494-3p
- hsa-miR-588
